Phenotype: resistance to chemicals: decreased (bifonazole)
Species: Saccharomyces cerevisiae S288C
Database: Saccharomyces Genome Database phenotype annotations
Parent terms: is a resistance to chemicals: decreased

Genes whose perturbation gives this phenotype (1):
- PGS1 (CDP-diacylglycerol--glycerol-3-phosphate 3-phosphatidyltransferase): null, classical genetics PMID:17702459
